Organism: Homo sapiens
Source: ChEA3, Enrichr query co-occurrence library
Content: the 300 genes that most often appear with the factor in gene lists submitted for enrichment analysis

Co-occurring genes (299):
NCOA3, POLR1B, EGR1, BHLHE40, PXDN, EPRS1, PKN1, CELSR1, PRNP, TRAF3, DDR2, HOOK2, POLR1G, PDPK1, PIGU, FOS, MRPS7, LRIG1, HOOK1, CTDSP2, STAT3, AURKB, JUN, GNPDA1, FANCA,
GDF15, ITM2C, STAT1, PITRM1, HHAT, NR3C1, DDIT4, SRCAP, DPYSL2, PARP1, TCF7L2, CREB1, SERPINB8, PRKCSH, SMAD3, KLF6, PLPPR3, RUNX1, CHEK2, ASNS, MRPS12, RAD50, HSPH1, ZFHX3, MLF2,
MRTFA, FLNB, NFIA, DNPEP, ZMYND8, FOXO3, NFIB, G3BP1, SOX4, HNRNPC, CHD6, GTF2I, ETS1, MXI1, NFKB1, FOSL2, CBX5, FKBP5, ID3, TEAD1, TCF12, ACTN1, ATF3, MTHFD2, DDOST,
RCC2, BCLAF1, YWHAZ, MYC, BCL6, MELTF, PIK3R1, SERBP1, MAT2A, XBP1P1, IRF1, ILF3, CDKN1A, ACLY, POLR2D, HNRNPU, CISD2, LIMA1, FEM1C, PSAT1, HSP90AA1, HSPA8, NFYA, XPO1, SMARCC1,
PRKDC, HNRNPA3, DDX17, RXRA, MEIS2, BCAT1, DDX21, HNRNPA2B1, SRSF1, ETS2, JARID2, FSCN1, AHNAK, PBX1, MITF, CCND1, SLC38A2, MSH6, SMAD2, C1D, SCAMP1, ETV5, BTG2, YBX1, NFAT5,
GTPBP4, GDNF, SP1, B3GNT2, ABCB1, SRSF7, NAP1L1, NUCLEOLIN, ENO1, TOP2A, TSC22D1, JUNB, PHGDH, RAN, ACTB, CITED2, KHSRP, LGALS1, GSK3B, THBS1, CSE1L, MATR3, RBM14, VIM, FUBP1,
CHD7, HSPA4, LPAR1, STMN1, ZNF638, CYRIB, ADD3, SMC3, HMGCS1, TP53, CEBPB, MARCKSL1, DEK, DLEC1, DUSP12, NOLC1, FN1, UGCG, SFPQ, TCF7L1, KPNB1, MAX, HSPA5, RPRD2, CBFB,
BASP1, EP300, HSP90AB1, HSPB1, CHD4, CCDC6, NFIC, ZFP36L2, KIF11, EFNA2, NPPC, MTF2, HMGB2, PRDX1, SUPT16H, AZIN1, NOP56, TXNIP, FADS1, MYH9, MAPK1, VEGFA, ATXN2, SLC2A1, SRSF10,
XPOT, SLC11A2, TFRC, GART, DPYSL3, RARA, HNRNPD, WNK1, H1-2, PLEC, LPP, SYNCRIP, SGK1, CKB, E2F3, APP, FASN, TUBB2A, GLUL, PLPP3, CUX1, ID2, MTHFD1, PTP4A3, RUVBL1,
RFX7, TMPO, STAT5B, MSH2, EIF6, KDM1A, CENPF, NOP58, PTPN1, LDHB, DUSP6, HELZ, NFE2L1, NDRG1, LRPPRC, ABLIM1, JUND, MCM3, RORA, STAT6, ZHX2, ZEB1, LMNB1, SMAD4, NAT10,
KDM2B, HNRNPH1, CAT, RREB1, MEF2C, TNRC6B, TEF, GSN, STK39, NDRG3, CDK1, PGAP3, NUCKS1, XRCC5, NCAPD2, CCND2, ETV1, RPAP3, EIF4B, IGF2R, RBMS1, HECA, SOCS2, ATF4, PDLIM5,
UBE2H, STAT2, CD44, SET, PSIP1, HNRNPR, IGF1R, APLP2, NCOR1, NUP155, SRSF3, STIP1, DHX15, CCN2, MCM6, LAMC1, CSTF3, SSB, FOXO1, NASP, H2AX, POPDC1, NFYB, BPTF

Transcription factor: TFCP2 (transcription factor CP2)
